primary autosomal recessive microcephaly 21
Danio rerio, Alliance of Genome Resources disease annotations

A primary autosomal recessive microcephaly that has material basis in homozygous mutation in the NCAPD2 gene on chromosome 12p13.

Identifier: DOID:0051032
Synonyms: MCPH21
Parent terms: is a autosomal recessive primary microcephaly
Evidence codes: IEA electronic annotation

Associated genes (1):
- ncapd2 (non-SMC condensin I complex, subunit D2): implicated via orthology, IEA based on NCAPD2 (Hsa)
